combined oxidative phosphorylation deficiency 32
Rattus norvegicus, Alliance of Genome Resources disease annotations

A combined oxidative phosphorylation deficiency characterized by onset in infancy of delayed psychomotor development and developmental regression that has material basis in homozygous or compound heterozygous mutation in the MRPS34 gene on chromosome 16p13.3.

Identifier: DOID:0111492
Synonyms: COXPD32; MRPS34-RELATED CONDITION
Parent terms: is a autosomal recessive disease; is a combined oxidative phosphorylation deficiency
Evidence codes: IEA electronic annotation

Associated genes (1):
- Mrps34 (mitochondrial ribosomal protein S34): implicated via orthology, IEA based on MRPS34 (Hsa)
